# Hematopoietic cell, Bone marrow

Organism: Homo sapiens
Source: CellMarker 2.0
Tissue: Bone marrow
Condition: normal

Marker genes (15):
- CD19 (CD19 molecule): single-cell sequencing (PMID 21551058)
- CD3: single-cell sequencing (PMID 21551058)
- CD33 (CD33 molecule): single-cell sequencing (PMID 21551058)
- CD34 (CD34 molecule): single-cell sequencing (PMID 21551058)
- CD38 (CD38 molecule): single-cell sequencing (PMID 21551058)
- CD4 (CD4 molecule): single-cell sequencing (PMID 21551058)
- CD45RA: single-cell sequencing (PMID 21551058)
- CD8A (CD8 subunit alpha): reported as CD8; single-cell sequencing (PMID 21551058)
- DNTT (DNA nucleotidylexotransferase): experiment (PMID 389309)
- IL3RA (interleukin 3 receptor subunit alpha): reported as CD123; single-cell sequencing (PMID 21551058)
- ITGAM (integrin subunit alpha M): single-cell sequencing (PMID 21551058)
- KIT (KIT proto-oncogene, receptor tyrosine kinase): reported as CD117; experiment (PMID 12459053)
- MS4A1 (membrane spanning 4-domains A1): reported as CD20; single-cell sequencing (PMID 21551058)
- PTPRC (protein tyrosine phosphatase receptor type C): reported as CD45; experiment (PMID 12459053); single-cell sequencing (PMID 21551058)
- THY1 (Thy-1 cell surface antigen): reported as CD90; single-cell sequencing (PMID 21551058)

Cell Ontology: CL:0000988
Papers: Terminal deoxynucleotidyl transferase as a hematopoietic cell marker. Blood 1979 (PMID 389309) | Systematic analysis of reportedly distinct populations of multipotent bone marrow-derived stem cells reveals a lack of distinction. Tissue engineering 2002 (PMID 12459053) | Single-cell mass cytometry of differential immune and drug responses across a human hematopoietic continuum. Science (New York, N.Y.) 2011 (PMID 21551058)
